Gene set: Thyroid cancer
Species: Homo sapiens
Database: Enrichr library Jensen DISEASES
Set type: genes associated with a disease
Resource: http://diseases.jensenlab.org/

Genes (18):
AKT1, AXIN1, BRAF, CTNNB1, FOXE1, GNAS, HRAS, IDH1, KRAS, MBIP, NRAS, NRG1, PLA2G5, PTEN, RET, SMAD4, TP53, TSHR
